# ZNF682 (zinc finger protein 682)

Organism: Homo sapiens
Source: ChEA3 tissue library, innate immunity
Content: genes co-expressed with the factor in samples of this tissue

Co-expressed genes (300):
ACTG1P17, EXOG, STXBP4, SERPINB5, GUSBP5, PCDHGA5, PRSS40A, IL12RB2, JAKMIP1, GZMH, MTCO2P2, ZNF695, RP11-111H13.1, ZNF257, ZNF730, RPS7P4, FFAR1, MTND4P26, RP11-119H12.1, ZNF441, NPRL2, SERPINA5, UNC45B, ZNF534, CYP4Z2P,
AF186192.5, IGBP1P4, RP11-90O23.1, SFRP5, RP11-81H14.4, RP11-73E17.3, RP11-428G5.4, RP11-111F5.6, TRAJ4, MTND4LP22, OR2H4P, RPL9P2, ACTRT1, TRAJ3, RP1-197J16.1, IGHV3-57, ATP6V0E1P3, MTND2P2, RP11-511B7.1, MTND3P10, HMGN1P36, SPDYE14, RPL23AP92, RP5-967N21.7, PRF1,
OR1J1, COX6CP14, NF1P11, MTND1P32, RP11-812E19.9, SLC6A19, AMELX, MSX2P1, KRTDAP, TVP23BP1, CRNKL1, OMP, RPS4XP10, RP11-480G7.2, RP11-874G11.1, MTND4P9, MARK2P9, MTCO3P43, TAFA1, CTD-2323K18.2, MTND4LP14, RP11-815I9.5, RP11-20L24.1, NF1P6, RPL7P61,
RP11-304C12.4, IGHV3OR16-8, SNRPEP5, ERVFRD-3, RP11-101E5.7, OR2AG2, RP11-801G16.2, AK3P3, CH17-212P11.4, OR1R1, ZNF890P, AC098614.1, AC008850.3, RPS20P4, MTND5P26, AC073410.1, MTND2P32, AC064850.4, CD8B, PHACTR2P1, BTBD6P1, RP4-566D2.1, PIGFP2, RP11-123C21.1, LYG2,
BMS1P21, RPL17P26, IGFL3, MROH5, TRAJ22, SNTN, ART3, COL20A1, CYP17A1, CASP14, CCDC197, MOCS3, IGHV3-71, FCRL5, MYH8, ESRRG, TRAJ33, RP11-209M4.1, SLC5A8, OLIG3, GFRAL, CD96, ZFAND4, CXADRP3, AKR7L,
CTD-2583A14.10, SDR42E1, RAB41, AL049794.1, KRT18P63, CTD-3035D6.1, CD3D, IGKV2-24, GRM7, ZNF578, DNAAF10, PRR23C, TRAJ42, BUB1B-PAK6, TRAJ32, RP11-16L9.1, RP11-708L7.7, RP5-1063M23.3, IGHV3-7, TBC1D19, C1orf210, AC010677.5, MTPAP, RP11-681N23.1, RP11-346I3.2,
HCG4, ZNF415, RP11-744K17.8, ARHGAP42P4, ECEL1P2, PSMC1P9, AC007969.5, NPM1P21, RP11-615J4.4, RNF26, MEAK7, FBLN7, ANTXRL, SLC22A25, ADRB3, PMS2P5, NPM1P18, EOMES, TRAV5, MRLN, TRGV1, BANK1, ST13P2, ZNF69, HMGN2P17,
IGHV3-64, PDILT, EMID1, RP11-646D13.1, IQUB, Z98941.1, EIF3EP2, RPS18P6, TCAM1P, KRT17P7, FTH1P22, GLYAT, ZNF16, LRRC34, ZNF221, RP11-1016B18.1, CEP95, C1orf167, GDPD4, TMC3, TPTE2P2, UTP15, RP11-490D19.8, MCPH1, COX19,
CH17-39B16.1, NPM1P30, PKD2L2, TBX4, RRH, DMGDH, C1orf146, ANKRD45, DPPA2, VPREB1, CPN2, ZNF460, HMGB1P31, GLMN, FAM133DP, HNRNPA1P50, ZNF550, RP5-1049G16.4, EIF4BP3, LSG1, RP11-98J23.2, FBXO21, PSPC1P1, RP3-340H11.2, ZNF630,
RP11-413E1.2, RP11-407P2.1, C4orf50, ZNF594, TRAJ31, RBFA, PCDH9, KB-226F1.4, KCTD19, AC138645.1, DTD2, CKLF-CMTM1, CFAP299, C3orf49, PABPC1P11, THEMIS, ZC4H2, RP11-585F1.8, S100G, CFAP300, MTCO2P23, RP11-351O1.4, RGSL1, SNRPEP7, GPX2,
MTATP6P23, MTCO1P23, FGF22, KRT17P5, DYNLL1P7, RP11-746M1.8, ZNF736P9Y, RP11-349G13.1, SPTLC1P5, SLC25A6P3, WNK4, KLRA1P, AC114755.7, NOS2P3, SP4, NLRP5, CTB-88F18.4, RP11-5G18.2, RP11-134E15.1, RPL17P33, SNX32, HMGB3P6, RPL21P28, FAM90A24, HNRNPA1P55,
EXOSC3P1, RP11-507K13.6, GVQW1, HNRNPA1P70, MUC17, RP11-432B6.3, GAPDHP45, KCNJ14, RPL23AP57, RP11-368P15.1, RP11-278L15.7, TRGVB, ANKRD62, DPY19L2P1, OSTCP6, CLHC1, RP11-420H19.3, METTL15, ANTXRLP1, SACK1C, KIF19, PAIP1P1, DUTP2, RPL7P46, EXOSC3
